Human parainfluenza 1 virus (strain CI-5/73): curated Gene Ontology annotations
Source: UniProt-GOA
Evidence codes: ISS sequence or structural similarity

symbiont-mediated suppression of host JAK-STAT cascade via inhibition of STAT1 activity (biological process, GO:0039563)
- P/V/C (Protein C): involved in, ISS
